Gene list: PMC10335698-pone.0285806.s007.xlsx-DMKN-shRNA KD Vs ShSrc-Unnamed 3 AR
Species: Homo sapiens
Database: Enrichr library Rummagene transcription factors
Study: PMC10335698
Set type: gene sets mined from supplementary tables of open-access papers
Resource: https://rummagene.com/

Genes (121):
- ABRAXAS1 (abraxas 1, BRCA1 A complex subunit)
- AP1AR (adaptor related protein complex 1 associated regulatory protein)
- ARGLU1 (arginine and glutamate rich 1)
- ATP5MK (ATP synthase membrane subunit k)
- AUNIP (aurora kinase A and ninein interacting protein)
- B3GALT2 (beta-1,3-galactosyltransferase 2)
- BHLHA9 (basic helix-loop-helix family member a9)
- BRAP (BRCA1 associated protein)
- CAAP1 (caspase activity and apoptosis inhibitor 1)
- CALU (calumenin)
- CAMK2N1 (calcium/calmodulin dependent protein kinase II inhibitor 1)
- CCDC126 (coiled-coil domain containing 126)
- CCDC190 (coiled-coil domain containing 190)
- CCDC85B (coiled-coil domain containing 85B)
- CCNJL (cyclin J like)
- CFAP68 (cilia and flagella associated protein 68)
- CLEC2L (C-type lectin domain family 2 member L)
- COA4 (cytochrome c oxidase assembly factor 4 homolog)
- CTNNBIP1 (catenin beta interacting protein 1)
- CTXND1 (cortexin domain containing 1)
- DCAF8 (DDB1 and CUL4 associated factor 8)
- DDI2 (DDI proteasomal shuttling factor 2)
- DDIT3 (DNA damage inducible transcript 3)
- DEFB130A (defensin beta 130A)
- DEFB130B (defensin beta 130B)
- DIPK2A (divergent protein kinase domain 2A)
- DUSP29 (dual specificity phosphatase 29)
- EFCAB14 (EF-hand calcium binding domain 14)
- EMP2 (epithelial membrane protein 2)
- ETV5 (ETS variant transcription factor 5)
- EXOC1L (exocyst complex component 1 like)
- FABP4 (fatty acid binding protein 4)
- FAM163B (family with sequence similarity 163 member B)
- FAM25A (family with sequence similarity 25 member A)
- FAM25C (family with sequence similarity 25 member C)
- FAM25G (family with sequence similarity 25 member G)
- FAM53C (family with sequence similarity 53 member C)
- FKBP1B (FKBP prolyl isomerase 1B)
- GARIN2 (golgi associated RAB2 interactor family member 2)
- GAS6 (growth arrest specific 6)
- GJC2 (gap junction protein gamma 2)
- GLS2 (glutaminase 2)
- GLTP (glycolipid transfer protein)
- HOXB9 (homeobox B9)
- HS6ST3 (heparan sulfate 6-O-sulfotransferase 3)
- HSPB9 (heat shock protein family B (small) member 9)
- IL17F (interleukin 17F)
- INTS5 (integrator complex subunit 5)
- IRX2 (iroquois homeobox 2)
- JAKMIP2 (janus kinase and microtubule interacting protein 2)
- JCHAIN (joining chain of multimeric IgA and IgM)
- KLF15 (KLF transcription factor 15)
- KRTAP4-11 (keratin associated protein 4-11)
- LRRC66 (leucine rich repeat containing 66)
- MANEAL (mannosidase endo-alpha like)
- MARCHF8 (membrane associated ring-CH-type finger 8)
- MFSD6L (major facilitator superfamily domain containing 6 like)
- MICOS10 (mitochondrial contact site and cristae organizing system subunit 10)
- MRPL16 (mitochondrial ribosomal protein L16)
- MRRF (mitochondrial ribosome recycling factor)
- MTFR2 (mitochondrial fission regulator 2)
- NAV1 (neuron navigator 1)
- NKAPD1 (NKAP domain containing 1)
- OR5H1 (olfactory receptor family 5 subfamily H member 1)
- OR5H15 (olfactory receptor family 5 subfamily H member 15)
- OR5H2 (olfactory receptor family 5 subfamily H member 2)
- OR5H8 (olfactory receptor family 5 subfamily H member 8 (gene/pseudogene))
- OR6F1 (olfactory receptor family 6 subfamily F member 1)
- OXCT1 (3-oxoacid CoA-transferase 1)
- PCGF5 (polycomb group ring finger 5)
- PDGFC (platelet derived growth factor C)
- PGA3 (pepsinogen A3)
- PGA4 (pepsinogen A4)
- PGA5 (pepsinogen A5)
- PPP3CB (protein phosphatase 3 catalytic subunit beta)
- PRPF40B (pre-mRNA processing factor 40B)
- PRRT1 (proline rich transmembrane protein 1)
- PTCD1 (pentatricopeptide repeat domain 1)
- PUS7L (pseudouridine synthase 7 like)
- RANBP10 (RAN binding protein 10)
- RBM15B (RNA binding motif protein 15B)
- RFWD3 (ring finger and WD repeat domain 3)
- RIPOR1 (RHO family interacting cell polarization regulator 1)
- RIPPLY2 (ripply transcriptional repressor 2)
- RNASEH2B (ribonuclease H2 subunit B)
- RNF115 (ring finger protein 115)
- RPS10 (ribosomal protein S10)
- RRP9 (ribosomal RNA processing 9, U3 small nucleolar RNA binding protein)
- RSPH9 (radial spoke head component 9)
- RUFY3 (RUN and FYVE domain containing 3)
- RWDD2A (RWD domain containing 2A)
- SCGB2A1 (secretoglobin family 2A member 1)
- SCGB2A2 (secretoglobin family 2A member 2)
- SCT (secretin)
- SIKE1 (suppressor of IKBKE 1)
- SIRAL1 (SIR2 antiphage like 1)
- SMIM14 (small integral membrane protein 14)
- SNAI2 (snail family transcriptional repressor 2)
- SOX15 (SRY-box transcription factor 15)
- SPA17 (sperm autoantigenic protein 17)
- SPARC (secreted protein acidic and cysteine rich)
- SRF (serum response factor)
- STARD10 (StAR related lipid transfer domain containing 10)
- STMN1 (stathmin 1)
- STX12 (syntaxin 12)
- TFEC (transcription factor EC)
- TMEM14B (transmembrane protein 14B)
- TMEM14C (transmembrane protein 14C)
- TMEM14DP (transmembrane protein 14D, pseudogene)
- TMEM14EP (transmembrane protein 14E, pseudogene)
- TSN (translin)
- TSSK3 (testis specific serine kinase 3)
- TUBE1 (tubulin epsilon 1)
- ULBP1 (UL16 binding protein 1)
- ULBP2 (UL16 binding protein 2)
- ULBP3 (UL16 binding protein 3)
- VAMP3 (vesicle associated membrane protein 3)
- VDAC3 (voltage dependent anion channel 3)
- ZNF622 (zinc finger protein 622)
- ZNF689 (zinc finger protein 689)
- ZSCAN21 (zinc finger and SCAN domain containing 21)
